# PMC11761043-media-2.xls-r_0_2-CEBPZ_CEBPZ

Organism: Homo sapiens
Source: Harmonizome dataset Rummagene Transcription Factor Associations 2026
Set type: transcription factor
Association: gene-transcription factor associations from automated text-mining of biomedical literature
Measurement: association by text-mining

Genes (100):
AFG2B AIRIM BIRC6 BOP1 CCDC137 DDX21 DDX31 DDX51 DDX54 DDX56 DHX33 DIMT1 DIS3 DKC1 DPH2 DPH5 EIF6 EXOSC10 EXOSC8 FDXR FTSJ3 GEMIN6 GNL3 GRWD1 HEATR1
HSCB HSPA14 ILF3 IMP4 ISG20L2 KRR1 KRT8 LAS1L MAK16 MRTO4 MYBBP1A NAT10 NHP2 NIFK NIP7 NOC2L NOC4L NOL12 NOL9 NOP10 NOP16 NOP58 NOP9 NPM1 NSUN5
PAK1IP1 PDCD11 PELP1 PES1 PINX1 POLR1E POLR1G POLR1H POP5 PPA1 PPAN PTPMT1 PWP1 PWP2 RANBP2 RPF1 RPF2 RPL12 RPL13A RPL23A RPL35A RPP14 RPP38 RRP1 RRP12
RRS1 SHQ1 SPRR2F TAF1B TAF1C TBL3 TEX10 TIMM10 TIMM50 TPI1 TRMT112 TRMT6 TRMT61A UPF1 URB2 UTP14A UTP20 UTP23 UTP4 WDR18 WDR36 WDR74 WDR75 ZNF622 ZNHIT3

Study: PMC11761043
